# BL1734 (TBL1XR1)

Organism: Homo sapiens
Source: Harmonizome dataset NURSA Protein Complexes
Set type: protein complex
Association: protein-protein complex associations by identification of protein in complex recovered using IP-MS
Measurement: protein complex by immuno-precipitation followed by mass spectrometry

Genes (353):
TOP2A, POLR1C, SEC16A, CHD8, PKP3, NELFA, CLASP2, SF3B3, HSPA2, HSPA1L, RFX5, USP28, RPL35, GTF3C1, GATAD2B, RBM15, FLII, PRPF6, WRNIP1, SEH1L, RPL21, HSPD1, TBL1Y, COPZ1, KIF23,
PSPC1, TUBB, HSPA1B, DDX46, PUM1, PFKP, XRCC5, RPS6, HDAC3, TUBA1B, TUBA3E, RBM25, NUP160, KPNA2, EEF1A1, AHNAK, HSP90AB1, CREM, FOXK2, HNRNPU, KARS1, ACTL6A, MSH6, GTF3C3, FBL,
PATL1, XPO1, DHX15, TUBB3, PRPF8, EIF4A3, SORBS2, RXRB, CCT6A, IRS2, C1orf35, GTF3C5, EEF1A2, TP53BP1, ACTR5, DCD, CNOT11, PUF60, DIAPH3, DDX21, SEPTIN6, UBQLN2, PYCR2, CCAR2, WIZ,
RPS8, CCT4, SRRM2, CEP170, MATR3, NUCLEOLIN, TUBB2A, TRIP13, SCYL2, TUBB2B, PTBP1, SMC2, PHF8, ERF, ELAVL1, NOP58, POLR1F, NUMA1, RFC2, HDAC1, RPL8, DIDO1, ACTG1, HSPB1, TUBA4A,
PPP1R10, DDIT4, DSP, NUP133, NR2F6, ARF1, ARHGEF2, RBMXL1, DMAP1, ANKRD11, RIF1, KPNB1, FHL3, EWSR1, OTOF, SYNCRIP, API5, HNRNPA3, CSE1L, RPS13, DNM2, TARDBP, CNOT12, VASP, COIL,
POLR1A, UBTF, ABCF1, MAD1L1, GTF3C2, FAM161A, USO1, CLASP1, SCAF8, HNRNPF, CAMSAP3, SET, NAT10, NOLC1, MELK, RPS3A, MED4, TMPO, PSME3, TBL1X, TUBA1C, KNOP1, ACTBL2, RFC1, TUBB7P,
RBBP5, RCOR1, HNRNPA2B1, CAD, SMC1A, CDK9, SMARCB1, TBL3, HNRNPA1, U2AF1, POLDIP3, INTS4, DNHD1, ELOA, RUVBL1, RUVBL2, CCT5, NIPBL, PLOD1, UBA52, RPS5, AP3S1, GPS2, INTS1, H1-1,
MTA2, SEPTIN9, CNOT1, PFKL, MYH9, PNO1, TAF6, NPM1, NUP43, DDX5, POLR1B, TOP1, TUT7, PRDX1, KIFC1, CNOT7, LRRFIP1, NOP10, ACTB, RFC4, PRDX2, TOP2B, RANGAP1, SRP68, NCOR2,
SPEN, XRCC6, NONO, OSBPL3, ENAH, ANXA2, ATF1, LMNA, HDLBP, DNM3, RIOX1, CHD4, MBD3, CETN2, POLR1G, DDX17, H1-2, HSP90AA1, NCOR1, YWHAE, SEPTIN2, SLTM, RFC3, CSNK2A1, NHP2,
DDX3Y, EPB41L2, KIF22, KIF14, HNRNPAB, ALYREF, DDX28, HNRNPM, EIF4G1, DIAPH1, FIP1L1, EIF2S1, HSPA8, SEPTIN7, FOXK1, SMARCC2, MED1, AKAP8L, TPX2, RPL29, DDX3X, RRN3, EPRS1, HLTF, PCBP1,
RPS7, H2BC21, THOC3, NOP56, KIF26A, TPR, ATP5F1A, TBL1XR1, DDX52, PDXDC1, ACTG2, SFPQ, CCT3, NUSAP1, AHCTF1, RPS3, H2BC10, EXOSC6, NUP98, IQGAP1, TANC1, CAND1, RPS4Y1, PRPF40A, NOM1,
HSPA5, GCN1, SEPTIN8, RFC5, ACTC1, HAUS6, HNRNPR, ANKRD12, KHDRBS1, CNOT3, NDE1, NFATC2IP, RBM39, PCBP2, IVNS1ABP, HSPA9, ACOXL, GTF2H3, HCFC1, AKAP13, RAVER1, GATAD2A, JUP, RACGAP1, HRNR,
PCBP3, RBM14, ACTA2, TUBB4B, DDX23, PYCR3, CCDC59, KIF2C, KIF11, MRE11, TUBB6, SP1, DDX39A, MDC1, RPS17, MSH2, YWHAG, HSPA6, WDR5, FASN, EXOSC10, RAD50, NASP, RPLP2, HNRNPK,
NDRG1, TCOF1, NUP107, MACF1, NUP153, ANLN, SAMD1, MKI67, PRKDC, SRP14, CKAP5, TERF2IP, TRIM28, SNRNP200, MAGED2, PPIB, GTF2I, VIM, EIF4A2, C4B, CORO1C, CNOT10, RPLP0, SPAG5, PARP1,
ASF1B, ETFDH, RPRD2
